Relations of Homo sapiens ANXA3 in MSigDB transcription factor motif sets, through Pathway Commons

ANXA3 has its expression controlled by GTF2A1; GTF2A2; LEF1.